# mitochondrial complex V (ATP synthase) deficiency, nuclear type 1

Organism: Homo sapiens
Source: GenCC gene-disease validity submissions

Genes (1):
- ATPAF2 (ATP synthase mitochondrial F1 complex assembly factor 2): limited (autosomal recessive, Ambry Genetics); limited (autosomal recessive, Labcorp Genetics (formerly Invitae)) PMID:14757859 PMID:19933271; limited (autosomal recessive, PanelApp Australia)

Identifier: MONDO:0011421
